# negative regulation of immunological synapse formation

Organism: Canis lupus familiaris
Source: Gene Ontology annotations
Aspect: biological process
Evidence codes: IEA electronic annotation

Any process that stops, prevents or reduces the frequency, rate or extent of immunological synapse formation.

Genes annotated directly (1):
- HAVCR2 (hepatitis A virus cellular receptor 2): involved in, IEA

Identifier: GO:2000521
Synonyms: negative regulation of formation of immunological synapse
Parent terms: is a negative regulation of lymphocyte activation; is a regulation of immunological synapse formation
Regulates: negatively regulates immunological synapse formation
